# Npas3 (neuronal PAS domain protein 3) (part 2 of 2)

Organism: Mus musculus
Source: TFLink, small- and large-scale evidence

Targets, continued:
Phf23 Mdh1 Slc29a4 Purg Atp5mj Clta B930094E09Rik Idi1 Tbk1 Cry2 Oxr1 Rnf145 Mcrip1 Pigm St8sia1 Ptprg Amt Gbf1 Gm11992 Abhd17a Hebp1 Ythdf3 Zdhhc5 Il6ra Pbld2
Naa30 Kdm3a Gli2 Arl6 Setd2 Sec61b Slx9 Vti1a Nubp1 Parp11 Zbtb4 Tmf1 Hmga2 Atp8b2 G2e3 2610021A01Rik Zfp566 Cacul1 Foxred2 Bloc1s2 A930033H14Rik Pde4dip Nat8f1 Pelo Pitrm1
Arfgef1 Gfm1 Dlgap3 Nadk Cops7b Atrip Ank3 Skic3 Zkscan5 Plppr2 Hsf2 Mob3b Trp53bp2 B3galt2 Zdhhc9 Vmp1 Fam13c Tg Rgma Tgfb2 Myo1h Mt1 Zfp623 Rrm2b Tmem208
Med8 Tlcd1 Gm28047 Mthfr Nek3 Sccpdh Slc25a28 Rexo5 Msh2 Dhx37 Tmeff2 Eif5b Atp5me Plpp6 Fgd6 Rps5 Agtpbp1 Cux2 Gm6871 Tlcd3a Nr1d1 Msh3 Atf7ip Tbl1x Prr11
Me2 Gm5447 Gm10941 Kcnh1 Gtpbp3 Tmem169 Uchl3 Atf6b Galnt10 Nop2 Tbrg4 Eif4ebp2 Gramd4 Susd4 Slc4a10 Nr2c2 Snn Parpbp Sbno1 Sec24c Ets1 Shkbp1 Smad5 Ech1 Zfp219
Wrn Rapgef4 Tamalin Mink1 Emx2 Eif4g1 Rhbdl3 Insm1 Mmut Sri Zfp644 Cdc34 Zfp960 Apba2 Dcaf4 Cdc26 Mgmt Proser2 Sgcb Srp14 Map4k3 Bin1 Camk2n2 Vps37a Trim59
Rab5if Znhit3 Kiz Pgs1 Bmpr1b Nova2 Srsf1 Abat Polr3a Map3k11 Cluh Ntpcr Ephb3 Jrk Pkmyt1 Cask Smyd5 Ccny Rad54b Cep85l Lzts2 Plrg1 Ndufaf4 Vkorc1 Ankrd50
Atp5mg Sec24a Hsp90aa1 C2 Cdk20 Ctnnbl1 Hccs 1600014C23Rik Nop53 Pum1 Cdan1 Klhl8 Smc1a Pdhb Wdr43 Cnppd1 Mrps6 Zbtb35 Cox7a2 Miga2 Nrbf2 Pum2 Ccdc134 Yap1 Dohh
Actr1b Bcam Txnl4b Psen1 Coq6 Cdkn2c H2bc7 Atp7a Scyl1 Ppp1ca Atmin Tdg Scp2 Hnrnpa1 Stx7 Xkr5 Abca3 Lmf2 Adamts14 Cep72 Hmgn5 Tgif1 Nelfa Srd5a3 Ubl4a
Elmod3 Rap1a Mcrs1 Rps12 Klhdc3 Atp5f1e Septin2 Sf3b4 Gga1 Akap9 Rnf8 Spire2 Lfng Avpi1 Tmub1 Rcc1 Ppp1r10 Gtf3c2 Rrn3 Mis18bp1 Cdk2ap1 Asic1 Xntrpc Nipa2 Zfp180
Mknk2 Chchd4 Eef1akmt2 Map3k3 Oxsr1 Sirt2 Wwtr1 Rpe Rps26 Napg Mkrn1 Zmiz1 Akap7 Rnf13 Arl5b Gnl1 Rnf44 Cfap251 Smg6 Cwc25 Coa7 H1f1 Pam Ptp4a1 D3Ertd751e
Galnt17 Sbk2 Npc1 B3galt1 Onecut1 Uqcc1 Ints13 Pde6d Pik3r2 Fbxo45 Txndc11 Atp5mc3 Nedd8 Bcas3 Mrps16 Stard6 Kat7 Ect2 Tab2 Obsl1 Htr1b Aldh4a1 Dynlrb1 Yif1b Manea
Ncam1 Zfp69 Dnaja2 Ca2 Nol11 Cenpp Inpp5k Stk17b Cwc15 Tm4sf1 Gle1 Lmo7 Mafa Nsmaf Slc5a6 Lancl1 Mpdu1 Slc66a2 Cdc23 Tmprss5 Ttc21a Smarca4 Rmdn3 Snx25 Gm20431
Faah Hoxc13 Atp2a2 Slc35f1 Psmd12 Rab34 Ptpro Cenpb Net1 Trmt6 Fam117b Lrrc73 Fubp1 Inhca Pigb Tlcd5 Cbln1 Ppp1r12c Nlgn2 Dnm2 Arcn1 H3-3a Zpbp2 Zc3h7a Stk11
Rbfox2 Chst11 Arl2bp Dnttip1 Cfap300 Rab11fip5 Atraid Med21 Klhdc8b Septin6 Lbx1 Zfp438 Sf3b1 Hltf Rbak Cnih2 Rsad1 Cbll1 Atp6v1c1 Thoc7 Galr3 Zfp28 Pex6 Wdr48 Timm13
H1f3 Arl4a Ptcd3 Mapkap1 Ints1 Rnf6 H1f4 Nfia Uvssa Strip1 Cks2 Nap1l1 Nsun4 Rwdd2a A930004D18Rik Dcaf5 Gng12 Arid2 Pak1 Cse1l Tpcn1 Trappc10 Safb2 Ptpn21 Abhd3
Trrap Comtd1 Lpcat4 Fnbp1 Taf1 Zcchc14 Prrt4 Popdc1 Tead3 Snapc1 Bahd1 Inpp4b Ndufa13 Podxl2 Gramd1b Arf1 Sepsecs Cdk13 Lsm11 Wdr33 Supt4a Lyset Preb Grb2 Nav2
Dnaaf10 Pfn2 Atpaf2 Xpnpep3 Adar Hemk1 Kif9 Agl Szt2 Snx17 Eif2ak4 H2ac23 Neurod1 Cacnb1 Dmap1 Psmc6 Asrgl1 Sdf2l1 Nomo1 Tmcc1 Fads3 Galntl6 Tut4 Zfp655 Vegfa
Mgat1 Tbc1d24 Ddx20 Nol4l Slc26a7 Stag2 Atp8a1 Ubr2 Mpc2 Pnkd Abtb3 Lpp Acyp1 Pxk Slc15a4 Cdc7 Crlf3 Syt12 Harbi1 Psme3 Nbr1 Amacr Hnrnpc Bok Mrpl28
Bud13 Slc29a1 Sbk1 Masp1 Nectin2 Armc2 Ttbk2 Sco2 Lcorl Pmpcb Taf3 B3gat3 Nxpe2 Adsl Mettl25b Gprc5b Bcl2l11 Dcaf1 Snupn Adat1 Thoc6 Serinc3 Rab21 Smim8 Mtus1
Camkk1 Pon2 Slc25a13 Pmm1 Rab11fip2 Chordc1 Rab5b Fra10ac1 Adgrl2 Xpr1 Adgrb3 Phf8 Gtf2b Poln Rnf19a Cggbp1 Krcc1 Tet2 Cish Abhd4 Polr1c Selenos Atp6v1d Apod Fmnl2
Wdr90 Saxo2 Asph Mtor Fam131c Rnd3 Notch4 Csnk2b Kctd10 Kcnj4 Siral2 Rundc1 Pars2 Suclg1 Mettl9 Reep4 Adora2b Pop4 Zfp839 Zfp524 Nagk Ky Phf24 Rps6 Qpctl
Rcor2 Tfg Ist1 Cul5 Sf3b2 Hmmr Pakap Wrap73 Igfbp4 Eef1a1 Pstk Xpnpep1 Arl6ip5 Tmem135 Bhlhe40 Itga1 Eif2b2 Ift57 Ptov1 Wif1 Commd5 Gm5617 Zfp672 Thada Dgkd
Gipr Eno1 Cenpi Ier3 Fxr2 Sumo2 Ppp1r14c Nxph1 Mcam Mgme1 Arl6ip6 Elac1 Cep20 Pcyox1l Scrn1 Cmtm7 Tgds Osbpl9 Ccr10 Mettl1 Phactr2 Aak1 Myl6 Prune2 Zfp423
Gys1 Zfp959 Snap47 Psmd14 Tef Smurf1 Oacyl Cad Wdr4 Sharpin Clpx Ggnbp2 Pou2f1 Tob1 Axdnd1 Prkab2 Akap6 Serpine2 Mea1 Serpine1 Ddx19a Jade1 Mki67 Bend4 Sdad1
Clba1 Cfap91 Eya3 Tmem259 Pkp2 Picalm Slc25a22 Srl Phf14 Dnah9 Dyrk1b Zmat2 Aqp11 Ddx11 Camk2a Tmem230 Fam3a Nufip2 Ctnnd2 Sertad1 Wapl Wdr89 Gm14322 Hace1 Manbal
Mapk3 Pcdh7 Tada1 Dhx36 Mogs Morn4 A430033K04Rik Riok3 Ptpn11 Mapk14 Hexim2 Srsf5 Spaca6 Bcl2l13 Hsd17b4 Tjp1 Gm29427 Mark1 Smad7 Slc4a1ap Rad23a Gtf2ird1 Cdkn2a Dock1 Shank3
Gtpbp2 Pkib Shisa7 Cep44 Loxl3 Adprs Zfp472 Ssb Apobec1 Mphosph9 Mgat4b Tpm1 Ntrk2 Dok1 Maneal Armc9 Sh3gl1 Eif2b4 Pip4p2 Agpat5 Dmd Gstm1 Spryd3 Oat Phospho1
Zfp629 Uchl1 Cox5a Nfya Ipo13 Snrnp48 Atf7 Adra1b Tmem161b Sema7a Cox17 Ppp1r26 Gorab E4f1 Exosc1 Ipmk Vcp Birc2 Reps1 Hcfc2 Ndufaf7 Mmachc Gpr153 Sod3 Serinc1
Brf1 Srr Srsf2 Rfxap Hmg20a Pigz Msh5 Zfp263 Uchl5 Prtn3 Xpc Catspere2 Nprl3 Nans Arl3 Garnl3 Gnaz Zfp574 Acsl3 Slc10a6 Sntb2 Kat6a Trib3 Dtwd1 Rora
Msh6 Eif4b Leng8 Ptpn14 Tars2 Gins4 Hsd17b7 Vav3 Rplp0 Crebzf Ing3 Oip5 Rbm8a Lrrc75a Hhex Cep57l1 Ccnjl Mfsd1 Fkbp3 Cobll1 Slc30a7 Slain2 Klhl29 Zswim9 Abca2
Lrrc8c Fyttd1 Ecsit Neurl2 Tmpo Nes Ift25 Cdnf Klf7 Samd4 Cox7a1 Usp36 Tnik Ern1 Arrdc4 Bcl7c Rdh10 Taf4b Ttc5 Zcchc24 Hnrnph2 Glipr2 Dynlt2b Ak6 Tsfm
Sfpq Hipk3 Cdc25a Dbnl Hmx2 Rab3d Elmo1 Cdiptos Atp1a3 Stt3b Kif26a Nub1 Lrrc61 Rpl11 Sgsm2 Usf2 Srsf11 Mettl14 Dnajc13 Ergic3 Mrpl14 Hmgxb4 Tprg1l Nek11 Pspc1
Hif1a Coa4 Prkrip1 Rps6kc1 Efna3 Dna2 Prrg2 Acad11 Kdm4b Actr6 Ndufs7 Aipl1 Pgm2 Nup37 Ttll7 Ccdc107 Foxn3 Ap1m1 Cmc4 Lats2 Fbxo8 Nrxn2 Ncbp2 Pnpla7 Ndufaf8
Smarcd3 Ahcyl1 Fst Rere Zfp846 Lrp2 Nfxl1 Spc24 Klf15 Mars2 Sh2b2 Nwd1 Erbb2 Strbp Spdye4b Ddias Taf9 Lgalsl Smtnl2 Dnajc19 Mrpl48 Zfyve1 Ubac2 Dpy19l4 Cavin4
Btbd3 Rab4a Gpr146 Msi2 Mob2 Rapgef3 Eif1b Rnaseh1 Large1 Tada2b Atp23 Dnaja1 Bsdc1 Kifbp Ugdh Zdhhc16 Zfp995 Epas1 Bivm Gphn Cntrl Tpm2 Lrrc10b Med13l Ccne1
Dusp23 Slc35f5 Lhx3 Atp6v0e Maip1 Sart3 Phf13 Vopp1 Pax9 Spata33 Cep295 Syn3 Pex12 Zbed6 Negr1 Ccnt2 Spin4 Vapb Mtap Prep Zc3h10 Atrnl1 Zswim4 Rab11a Ppp3ca
Vps11 Dpy19l3 Foxm1 Zfp949 Ktn1 Ampd2 Shmt1 Brpf1 Arhgap12 Elovl6 Arl1 Urod Stard7 Dus2 Grina Gfod2 Tmem120b Pcdh1 Alg10 Fubp3 Ppp1r15a Acad9 Gnpat Dync2i1 Fkbp1a
Mien1 Cacna2d2 Clic1 Usp9x Ccdc159 Rad51b Osbpl8 Eid2b Palld Casp2 Rif1 Ublcp1 Btg3 Eif2s2 Grk4 Polg Inppl1 Glipr1l1 Angptl2 Dgat1 Ilk Napa Vars1 Dtd2 Rgs8
Zfp58 Zfp526 Sae1 Mbd6 Serp1 Wnt11 Slc25a39 Mknk1 Eri3 Zfp560 Rtn1 Rbm34 Ppp2r5b Anapc13 Ddx52 Rpap3 Tyw5 Slc38a3 Spats2 Dctd Psmd5 Lyplal1 Uqcrc1 Ss18 Enc1
Rab8b Crat Letmd1 Kyat3 Gmcl1 Psap Elovl5 Pdzd11 Ccdc97 Pnrc1 Uhrf2 Eps15l1 Ttc9b Slc2a9 Msantd3 Thg1l Lig3 Psmb9 Abcb9 Zbed3 Rasa1 Dvl2 Tmem63b Atxn2l Sez6l2
A2m Plcb3 Kif26b Ric1 Cdkl3 Pvr Tubb4b Nfs1 Coro1b Cops6 Gpr3 Pate2 Mpv17l2 Zfp91 Inf2 Efnb2 Rsl24d1 Rbm4b Gm5444 Donson Rpl18 Tesmin Abhd12 C1rl Atp7b
Fads2 Apip Cdca2 Clec10a Cfap184 Reep3 Rpl5 Szrd1 Uimc1 Prr14l Cdc42 Zmym5 Nudt9 Mydgf B4galnt1 Slc5a3 Pygo2 Moap1 Ryr2 Ppp3r1 Yrdc Gnb2 Mxd3 Bag2 Tbc1d8b
Mapt Wdr95 Grid1 Eif5a2 Uba1 BC025920 Rxylt1 Srd5a1 Plcd4 Cant1 Tmtc3 Sec16a Zfp692 Dhx40 Iws1 Evi5 Pgap4 Orc5 Ccnj Tap1 Map3k4 Eif4a3 Cldn12 Sun1 Adgrl3
Nsmce3 Lmbr1l Add3 Tifa Garem2 Stk3 Dusp6 Nacc1 Zfp213 Nck2 Kcnab3 Phf21b Epb41l4b Desi2 Traip Tspyl1 Card10 Acer2 Tmem234 Nemp1 Ppp4r1 Polr2j E030030I06Rik Tsg101 Tbc1d14
Atxn7l1 Mms19 Sp3 Ccnq Fignl1 Rffl Timm10 Cacfd1 Spry1 Flad1 Sigmar1 Wdsub1 Aldoa Fosl2 Sergef Ints11 Gm26938 Lrrfip2 Nceh1 Pola1 Mtdh Kctd3 Dtx1 Mettl23 Bdnf
Gne Cbfa2t2 Smad6 Nol12 Pdk1 Cpeb3 Mllt10 Snapc4 Padi6 Tomm6 Mlec Dhodh Dhx34 Yjefn3 Tfr2 Parn Uckl1 Utp20 Tyw3 Gm5468 Pou6f1 Etv6 Tlk2 Tnfaip8 Vps36
Relt Ankrd16 Msmo1 Pex3 Tcerg1 St3gal5 Oard1 Spred1 Psme3ip1 Ddx51 Zfp184 Ammecr1l Vegfb Atl1 Acaca Ccne2 Lypd6 Ypel5 Tspan12 Mdm2 Atr Cops9 Cog8 Zfp93 Dhx29
Gdap2 Podxl Arhgap23 Ndufaf2 Krit1 Dnajb4 Ostc Cx3cl1 Rnf128 Marf1 Exoc2 Snx2 Caprin1 Ap3m2 Creb3l2 Gpc4 Ak1 Ppox Nfkbil1 Camkk2 Ark2n Ociad1 Acad8 Cstf3 Slc7a2
Bcl7a Mtmr9 Tmem89 Sesn3 Ptpn3 Dhfr H2ac6 Iscu Pex11g Trim17 Det1 Ppm1l Stxbp1 Fam171b Il17d Itpr3 Klhdc4 Sh3bp1 Zfp428 Gemin7 Camta1 Pgap2 Sec16b Iqck Kdm8
Ppm1h Acot1 St6galnac6 Larp1 Nedd9 Zfp688 Acvr1 Immp2l Tmem185b Ppp1r14b Rictor Edf1 Sbds Bloc1s5 Gm9776 Mia2 Slc2a4 Ano3 Mob3a Esrrb E2f1 Gmeb2 Gcc1 Neurl1b Lpgat1
Htr7 Retreg1 Pole4 Mef2c Hikeshi Rbbp7 Slc8b1 Heatr1 Zfp24 Naa50 Kbtbd2 Bcar1 Pgp Mettl28 Vasp Igbp1 Spag5 Pyroxd1 Ankrd27 Nup43 Kbtbd11 Slc27a4 Tceal9 Gbp4 Mier3
Lpar1 Rbm38 Pla2g6 Bsg Trnp1 Ccdc150 Amer3 Polr3g Prkca Cyb5rl Mier1 Cdc73 Grwd1 Thrap3 Plekho2 Kras Tent5a Rap1b Cdc42ep1 Prkra Slc35d1 Ogg1 Gale Dkc1 Slc16a6
Grsf1 Umps Cdc50a Gabpb2 Kank2 Nectin1 Nle1 Rnf24 Zbtb12 Rgs9bp Cables2 Stmn1 Hsd17b12 Pacsin1 Tanc1 Nup35 Tmem243 Mb21d2 Acoxl Dcaf13 Hnrnpa0 Mcts1 Bicdl1 Fam91a1 Acbd4
Nkx3-2 Cd1d1 Ice1 Lonp1 Ctps1 Amz2 Rubcn Bag5 Ppp1r37 Rtn3 Magt1 Cdon Xpot Flvcr1 Retreg2 Atn1 Pipox Drc10 Cfap97d1 Sanbr Tatdn3 Atad3a 4930404H24Rik Zc3h14 Dph2
Dtx2 Tmem86a Snrpd1 Ccbe1 Pmvk Gng8 Wdr1 Clec3b Stom Wsb1 Champ1 Pced1a Acacb Btrc Slc16a1 Ctso Brdt Cd2bp2 Fgf15 Hip1 Pdik1l Chsy1 Ppt2 Galnt1 Plod3
1700056E22Rik Dclre1c Plpp4 Grm4 Pan2 Gipc1 Tnpo1 Mphosph8 Ralgps1 Trappc2b Abhd2 Ints4 Abhd18 Schip1 Osgepl1 Cdh15 Stil Vgll3 Rbpms 6820408C15Rik Stx18 Ttc17 Lars1 Dclk2 Grcc10
Mrtfb Shox2 Eif3h Cyp2j9 Yeats4 Sc5d Pfkfb3 Nudt2 Efl1 Gpr19 Pdcl3 Micu1 Recql Kri1 Tmem176b Ppp4r3a Kdg4 Ankhd1 Prcp Cdh13 1810010H24Rik Ubqln4 Tfcp2 Pacs2 Nfic
L3mbtl3 Hdac5 Eepd1 Clcc1 Cbx5 Ndufa1 Nr4a2 Mtch1 Armc10 Pdlim7 Ntn1 Mtrex Clybl Anp32b Dhx38 Xrra1 Sec61a2 Coro2a Tefm Ndufs6 Ccdc66 Tram2 Prpf4b Tssc4 Snx9
Pdss1 Atp5mc1 Sertad3 Cpz Pcmt1 Uprt Plxna2 Mttp Leprotl1 Mzt1 Tmem160 Ncapg2 C2cd2l H2bc21 Aup1 Fth1 Mrps33 Kdm4a Calcrl Unc119b Dcps Trpm4 Hacd3 Adgra1 Slc41a3
Slc25a42 Spsb1 Marchf7 Bet1l Rad9a Pcbp2 Pip4k2a Cited1 Arl5a Rnf152 Gtf3c5 Sntg2 Anxa2 Adss2 Ccni Radil Rpl30 Hsd17b8 Fkbp4 Tmem71 Zfp7 Pkd1l1 Fam227b Apoo Dusp7
Uspl1 Il10rb Ppp2r5e Golim4 Fzd9 Rabgap1l Glrx5 Gspt1 Sox21 Dlx4 9130213A22Rik Prr18 Atp6v1b2 Tspan14 Hyls1 Inpp5e Pitpnm2 Gm43720 Gdf9 Hspb3 Sertad4 Arhgef7 Entpd7 Ppp2ca Gm28051
Ubxn7 Piga Fmn1 Eloa Prpf6 Mycbp Fpgs Gli1 Mtx3 Acbd3 Dennd5b Mmaa Pten Basp1 Afmid Mmd2 Fancg Hax1 Ccdc92 Brd7 Esrra Lmo2 Atrx Triobp Dcaf12
Bag4 Kiaa0895 Phip Cnot12 Nr2c1 Tasp1 Sap30 Ptprm Nckipsd Tmem150a Pcgf2 Rhobtb1 Nfkb2 Eef2k Fam171a1 Rhbdd1 Gjc1 Pikfyve Otud5 Iba57 Tceanc2 Tmem201 Anks1b Arnt Tigar
Fbxw9 Irf2bp2 Timm22 Tmem41a Bclaf1 Trim28 Otub1 Zmpste24 Trit1 Idua Rcn3 Syne2 Zcchc7 Nono Pafah1b3 Gpn1 Sirt6 Bcl2l1 Sec13 Slc4a2 Clec4g C1d Enkur Samd12 Ythdf1
Alad Blm Cenpc1 Pitpnc1 Kat6b Zfp958 Med12 Sox8 B430218F22Rik Pik3c3 Pdp1 Snrpd2 Irx2 Trim67 Pigl Gnl3 Pgm3 Eif4a1 Id2 Rnf113a1 Cd24a Znrf3 Pelp1 Marveld1 Nvl
Cers5 Nup88 Tram1 Rufy3 Amfr Arhgap11a Gpbp1 Klf11 Acvr1b Dennd2a Banp Tusc2 Sidt2 Nxn Synj2 Golga1 Acadm Arsg Fhl4 Zfp532 Pabpc1l Atp6v1a Unc45a Gigyf2 Maskbp3
Zfp825 Rcan1 Ddx50 Anp32e Ajuba Pdzrn3 Mon2 Ankrd29 Lrp3 Eif4e Mrps2 Pogk Tpr Plod1 Rab14 Scn1a Amd1 Upp2 Parl Amn1 Rras Snrnp25 Zfp512b Rex1bd Ap4e1
Gm5089 Sh3bgrl2 Abhd16a Tk2 Tepsin Magi2 Pde1b Ddhd2 Ptpn12 Strn3 Dda1 Fbh1 Kif17 Ass1 Safb Lamtor2 Rprd1b Fez1 Odr4 Ap3b2 Wdfy2 Tex26 Cptp Set Dmrtb1
Psma7 Ptprn2 Fndc3b Tbcel Lpo Rps16 Spsb2 Kcnip3 Gpcpd1 Gskip Eif1ax Ammecr1 Fam131a Spcs3 Eif3g Acss2 Prss32 Tsr1 Ncoa1 Hnrnpd Axin2 Prkaa2 Pus10 Mrps27 Hrob
Tmem168 Il15ra Ppip5k1 Epn1 Mrps18b Zfp667 Bcl9 Usp31 Espl1 P4ha1 Tenm4 6430550D23Rik Abca5 Dclk1 Tubd1 Nab2 Sema4b Cep68 A930002H24Rik Flywch1 Fgf5 Ttll12 Bmi1 Depdc5 Calr
Cds1 Cyp2j6 Ganc Tkt Slc5a5 Fhod1 Psat1 Maf1 Kdm1b Nip7 Seh1l 4930524J08Rik Wbp2 Dusp22 Btbd9 Gpatch8 H2ac20 Nek9 Tzmp1 Ier3ip1 Mrrf Adgrv1 Enah Dot1l Cfap20dc
Heca Ero1a Vezf1 Ulk3 Atp6v0a1 Ppib Tmub2 Ccdc73 Ncbp1 Fem1c Erlin2 Ptges3l Zfand3 Pla2g12a Hspa2 Lcmt2 H2ac12 Ripor2 Txn2 Zfp41 Aldoc Ttll5 Slc25a14 Nudt6 Elavl2
Cenatac Pcgf5 Naa12 Selenok Cp Lif Foxred1 Limch1 Dscam Fgfrl1 Ccdc9b Top1mt B3gnt2 Rnf213 Trmt1l Slc31a1 Pdia4 Plpp3 Arid1a Taf1a Cd164 4930558K02Rik Rpp21 Scaf1 Chd2
Bcap29 Ubr5 Hcfc1r1 Mrs2 Purb Sdccag8 Supt6 Cdc14a Chrnb1 Tnfsf18 Rnase4 Vcan Cpne5 Cpeb2 Nedd1 Emc7 Trmt44 Zranb1 Syt2 Tmem198b Thtpa Atp5pf Kmt2b Chst10 Mettl15
Trpm7 Rps29 Wfdc3 Slc2a6 Ctdsp2 Elapor2 Lmo3 Gapdh Zgrf1 Usp21 Mboat7 Slc17a5 Akap8 St7l Tmem63a Ckap2 Pcca Ubald1 Dnase2a Nudcd2 Svil Ccdc25 Shroom3 Appbp2 Hmgb3
Izumo4 Wnt1 Ddx39b Morc3 Trappc11 Tti1 Naa16 Pkig Hnrnpm Pdhx Yae1d1 Btf3l4 Atf2 Kif24 Pno1 Iqcb1 Zfyve28 Pcm1 Pter Zfp608 Tlcd4 Adam19 Olfml1 Pbld1 1700010I14Rik
Isl2 Cdc123 Matr3 Tm2d3 Cpne3 Zfp770 Ntf5 Hdhd2 Sugp2 Eif2a Bod1 Edc4 Rbm48 Mthfd2l Thumpd2 Scamp4 Ric8a Nfil3 Plekhm2 Abca1 H2ac18 Fkbp15 Fmo1 Hectd3 Gpr157
Dusp12 Pigq B4gat1 Ndufv3 Crtc1 Ppp1r35 Eef1g Cnot2 3110082J24Rik Eef1d Yes1 Trmt10a Macf1 Dmrta2 Ccnt1 Cd99l2 Srsf6 Smchd1 Pus7 Suco Nsmce1 Dap Armcx1 Dpf1 Rpa3
Kcnk5 Pkd1 Nr1h2 Tfdp1 Ggt7 Atxn7 Abca4 Erc2 Sufu Lrif1 Polr3d Rhoj Slc20a1 Sec22c Slc39a13 Incenp Atxn10 Znrf1 Fbln1 Ccdc163 Btbd8 Guk1 Alkbh5 Lsm3 Rdh13
Unk Acot8 Ccdc184 Med19 Rev1 Cdyl2 Pnma8a Arl13b Ppp1r15b Gtf3c4 Cbln3 Cdk5 Sde2 Zfp652 Gm5464 Unc13a Tmtc4 Opn1sw Gcn1 Actr3b Slc25a46 Calm3 Rpl36a Arvcf Sdk1
Axl Ppara Man1c1 Hspa5 Ap1s1 Nup50 Gosr2 Atg2b Ifrd1 Hivep3 Unc13b Ccnf Ikbkg Drc2 Mtmr12 Socs5 Memo1 Mrpl52 Fyco1 Ppp5c Secisbp2l Prr7 Lnpep Oga Ddost
Ssbp1 Ptprz1 Ndufaf1 Mtpap Gas1 Ift54 Ddx21 Fam120a Mad1l1 Psmc3ip Arpc1b Mboat2 Fitm2 Unc119 Pml Rbm18 Mlxip Med27 Anapc15 Jam2 Asphd2 Mmadhc Cyth2 Spns2 Snrnp27
Fau Tyms Smarcc2 Chchd5 Cuta Mgat2 Vgll4 Trdv1 Mgat3 Ttc7 Lemd1 Nfyb Hnrnpf Vamp2 Eif2ak3 Mars1 Tubgcp2 Zc3h11a Txndc12 Pbx1 Tmem151a Gm29394 Tmem74b Pals2 Gabarap
B3galnt1 Agfg1 Lrtm1 Tpi1 Entpd2 Gm43738 Jmjd6 Khsrp Nbdy Azin2 Tesk2 Camkmt Atp2b1 D430041D05Rik Dazap1 Pcbp4 Ube2d1 Egfr Zcchc17 Cdk5r1 Midn Sarm1 Cdk16 Slc12a6 Psmc5
Appl2 Dnhd1 Bcl11b Cebpg Rdm1 Lin54 Bnip3l Dlst Rnf38 Slc35f6 Gpr88 Fhip1b Kcnh2 Top3a Fbxw4 Rbbp6 Nkiras2 Ncam2 Socs2 Agps Patz1 Stoml1 Ascc2 Bcor Ntn3
Rab7 Brd10 Slc26a6 Wasf2 Adi1 Vrk3 Tmem19 Utp6 Lamb3 Cyp20a1 Zhx3 Rps11 Nopchap1 Jup Dnajc11 Lsm14b Snx18 Fbxo16 Birc5 Ube2f Elmo2 Nell2 Golt1b Pcyox1 Tgm2
Lrrc3b Idh1 Ltbp1 Tbl2 Chd8 Lima1 Xylt1 Klhl13 Pacc1 Slc36a1 Vps33a Crnkl1 Dscc1 Usp6nl Klhl25 Kif11 Plcl2 Gm5148 Rcc2 Taf13 Cramp1 Gstm7 Ftl1 Pex11b Mrpl37
Ufd1 Myc Zfp703 Lsm7 Cdc25b Ndufb8 Rabggta Ing4 Nubp2 Igfbp5 Zfand4 Retsat Poc1b Ankzf1 Sbf2 Rpl21 Plcxd3 Mex3d Kdm5c Tmem43 Tmem106b B4galt5 Paxx Cab39 Rnf40
Agbl5 Prkag1 Capza2 Cand1 Dusp3 Mppe1 Orc2 Ube3b Glra2 Tgfa Cdh4 Snx6 Cyth1 Zmynd19 Myh9 Nr2f2 Btg2 Swt1 Ppp1r3e Sfrp2 Zfand2b Tex47 Atp5f1a Srprb Zfp36l2
Rab23 Tsga10 Gtf2f2 Rbmx Actl6b Rpl19 Ttc28 Crem Cep85 Prelid3a Irf8 Dhrs7b Mrpl20 Ntaq1 Mcee Slc39a6 Nhsl1 Tyw1 Tmem107 Dyrk1a Rab31 Otud4 Eid2 Eif3b Scarb2
Tchp Tent5d Nt5c Mtbp Iars1 Suox Arpc1a Ddr1 Thap12 Siah1a Elp5 Mx2 C2cd3 Camsap1 Chid1 Plcb1 Qtrt2 Kctd15 Nusap1 Ubc Iftap Tprkb Rpl23a Alg6 Carmil1
Acvr2a Zfp397 Rhoa Ccnd3 Hoxd3 Surf2 Dnajc16 Lix1l Ddit3 Gins1 Akap13 Niban2 Epb41l1 Pitpnb Rev3l Arap1 Gls2 Hcfc1 Git1 Rab1a Vma22 Cacna1c Bbs5 Ccnl2 Pdk3
Iqgap3 Prrg1 Vps35l Mrps10 Flot1 Gm10762 Grk5 Brd2 Aifm2 Msrb1 Shb Neurl1a Trim3 Cnih3 Abca7 Il20rb Tsen34 Rapgef2 Ptcd2 Zfand5 Tbc1d22a Atpaf1 Ppp2r5d Tmbim1 Gpx1
Eif5a G6pc3 Hepacam2 Ang Selenow Fbxo33 Pwwp3a Thnsl1 Usp28 Cyb5d1 Ube2e3 Syt7 Septin7 Cd44 Txlna Psma6 Caprin2 Lhpp Rbm41 Rrp8 Eif3l Gid4 Fam222a Rnh1 Aamp
Traf2 Rpl14 Hivep2 Dipk2a Pagr1b Adam15 Hpf1 Gdpgp1 Zfp971 Xkr6 Wdr26 Mtres1 Fbn2 Macir Acap1 Numb Mettl17 Anxa5 Gprc5c Fzd10 Zrsr2 Lrrc4b Ube2g1 Pkdcc Pcdh9
Prorsd1 Rgs17 Dll4 Nop56 Add1 Nudcd1 Mrpl17 Extl2 Bicd2 Arhgap10 Sarnp Pag1 Cfap97 Taf6l Brwd1 Tshz1 Kbtbd3 Mrpl40 Ddi2 Zcchc8 Plekhf1 Nfkbib Rgl2 Ark2c Ccsap
Gm27029 Pianp Ecm2 Xkr8 Slc6a6 Phf20 Slc30a4 Peds1 Larp4 Clint1 Klhdc10 Pabpc1 Pcsk4 Mmd Rdh14 Eif2b1 Nr3c2 Cdv3 Sh3bgrl Lrrc58 Nphp4 Myl6b Pcyt1b Fbxl4 Mlst8
Mex3b Foxo1 Myorg Rell2 Pigc Ppargc1b Txndc5 Ndufb9 Scaf4 Stat3 Zfp493 Tcf25 Rtf2 Ddah2 Ei24 Cmtr2 Uggt1 Anks1 Pts Rps6ka4 Ciao2b Osbpl1a Rbl1 Adamts9 Mia3
Mrpl49 Maco1 Entpd5 Ercc5 Sesn1 Echs1 Fen1 Pltp Zfp12 Mrpl13 Rtn4 Snd1 Gatd3a Agk Fdx2 Arhgef2 Fndc3c1 Map2k7 Rfng Stard3nl Llgl1
